GO term: amyloid precursor protein catabolic process
Species: Macaca mulatta
Database: Gene Ontology annotations
Description: The chemical reactions and pathways resulting in the breakdown of amyloid precursor protein (APP), the precursor of amyloid-beta, a glycoprotein associated with Alzheimer's disease.
Identifier: GO:0042987
Synonyms: amyloid precursor protein breakdown; amyloid precursor protein catabolism; amyloid precursor protein degradation; APP catabolic process; APP catabolism
Parent terms: is a amyloid precursor protein metabolic process
Child terms with annotated genes: amyloid-beta formation (9)
Aspect: biological process
Evidence codes: IEA electronic annotation

Genes annotated directly: involved in, IEA (12):
- CLN3 (CLN3 lysosomal/endosomal transmembrane protein, battenin)
- PSEN2 (presenilin 2)
- ABCG1 (ATP binding cassette subfamily G member 1)
- PSENEN (presenilin enhancer, gamma-secretase subunit)
- BACE1 (beta-secretase 1)
- PSEN1 (presenilin 1)
- APH1A (aph-1 homolog A, gamma-secretase subunit)
- ADAM17 (ADAM metallopeptidase domain 17)
- ADAM19 (ADAM metallopeptidase domain 19)
- APH1B (aph-1 homolog B, gamma-secretase subunit)
- NCSTN (nicastrin)
- ADAM10 (ADAM metallopeptidase domain 10)

Further genes annotated to more specific terms (2):
- ABCA7 (ATP binding cassette subfamily A member 7)
- APOA1 (apolipoprotein A1)
